Relations of Homo sapiens WDR36 in curated interaction databases, through Pathway Commons

WDR36 interacts with AATF (BioGRID) [PMID 26344197, 31363146]; ABCF2 (BioGRID) [PMID 26344197]; ABT1 (BioGRID) [PMID 33961781]; ACE2 (BioGRID) [PMID 36057605]; ADARB1 (BioGRID) [PMID 32433965, 33961781]; ANLN (BioGRID) [PMID 31586073]; ANOS1 (BioGRID) [PMID 33961781]; APOBEC3C (BioGRID) [PMID 33961781]; ARL4D (BioGRID) [PMID 35844135]; ATP1A1 (BioGRID) [PMID 35681168]; BACE2 (BioGRID) [PMID 33961781]; BBS7 (IntAct/BioGRID) [PMID 28514442]; BIRC3 (BioGRID) [PMID 30948266]; BRD4 (BioGRID) [PMID 30554943, 32416067]; C9orf78 (BioGRID) [PMID 35241646]; CAPN2 (BioGRID) [PMID 33961781]; CBX3 (BioGRID) [PMID 34079125]; CCDC140 (BioGRID) [PMID 33961781]; CCNF (BioGRID) [PMID 33729478, 36114006]; CFTR (IntAct) [PMID 36012204]; CHCHD1 (BioGRID) [PMID 32877691]; CHD3 (BioGRID) [PMID 28977666]; CHD4 (BioGRID) [PMID 28977666]; CHMP4B (BioGRID) [PMID 31586073]; CHMP4C (BioGRID) [PMID 31586073].
WDR36 interacts with CIAO1 (BioGRID) [PMID 37689310]; CIT (BioGRID) [PMID 31586073]; CLMN (BioGRID) [PMID 33961781]; COIL (BioGRID) [PMID 34079125]; CTPS1 (BioGRID) [PMID 26344197]; CUL7 (BioGRID) [PMID 24711643]; DCAF13 (BioGRID) [PMID 26344197]; DDRGK1 (BioGRID) [PMID 32807901]; DDX18 (BioGRID) [PMID 26344197]; DDX23 (BioGRID) [PMID 34079125]; DDX56 (BioGRID) [PMID 26344197]; DGKZ (BioGRID) [PMID 33961781]; DHX15 (BioGRID) [PMID 26344197]; DHX40 (BioGRID) [PMID 34079125]; DKC1 (BioGRID) [PMID 26344197]; DNAJA2 (BioGRID) [PMID 33961781]; DNAJB6 (BioGRID) [PMID 33957083]; DNAJC17 (BioGRID) [PMID 33957083]; DNAJC9 (BioGRID) [PMID 33957083]; DOT1L (BioGRID) [PMID 35850772]; DPF2 (BioGRID) [PMID 28533407]; DUS3L (BioGRID) [PMID 26344197]; ECT2 (BioGRID) [PMID 31586073]; EIF4A3 (BioGRID) [PMID 29395067]; ELP3 (BioGRID) [PMID 26344197].
WDR36 interacts with ESR1 (IntAct/BioGRID) [PMID 21182205, 31527615]; ESR2 (BioGRID) [PMID 29509190]; ESRRA (BioGRID) [PMID 22939629]; EXOSC1 (IntAct/BioGRID) [PMID 26496610]; EXOSC10 (BioGRID) [PMID 29395067]; EXOSC4 (BioGRID) [PMID 33961781]; EZH2 (BioGRID) [PMID 27634302]; FAM118B (BioGRID) [PMID 33961781]; FANCD2 (BioGRID) [PMID 31180492]; FBL (IntAct/BioGRID) [PMID 26186194, 26344197, 28514442, 29568061, 33961781, 34079125]; FBXW11 (BioGRID) [PMID 25515538]; FGF3 (IntAct/BioGRID) [PMID 28514442]; FGF8 (IntAct/BioGRID) [PMID 28514442, 33961781]; FGFBP1 (BioGRID) [PMID 33961781]; FZR1 (BioGRID) [PMID 33306668]; G3BP1 (IntAct/BioGRID) [PMID 19615732]; G3BP2 (IntAct/BioGRID) [PMID 19615732, 34901782]; GNA11 (BioGRID) [PMID 33961781]; GNA13 (BioGRID) [PMID 33961781]; GNAQ (BioGRID) [PMID 21940795]; GNB2 (BioGRID) [PMID 33961781]; GRWD1 (BioGRID) [PMID 26344197]; GTPBP4 (BioGRID) [PMID 26344197]; H4C1 (BioGRID) [PMID 30804502]; H4C11 (BioGRID) [PMID 30804502].
WDR36 interacts with H4C12 (BioGRID) [PMID 30804502]; H4C13 (BioGRID) [PMID 30804502]; H4C14 (BioGRID) [PMID 30804502]; H4C15 (BioGRID) [PMID 30804502]; H4C16 (BioGRID) [PMID 30804502]; H4C2 (BioGRID) [PMID 30804502]; H4C3 (BioGRID) [PMID 30804502]; H4C4 (BioGRID) [PMID 30804502]; H4C5 (BioGRID) [PMID 30804502]; H4C6 (BioGRID) [PMID 30804502]; H4C8 (BioGRID) [PMID 30804502]; H4C9 (BioGRID) [PMID 30804502]; HAVCR2 (IntAct/BioGRID) [PMID 28514442]; HDAC11 (IntAct/BioGRID) [PMID 23752268]; HDGF (IntAct/BioGRID) [PMID 21907836]; HECW2 (BioGRID) [PMID 24163370]; HMMR (BioGRID) [PMID 33961781]; HNRNPU (IntAct/BioGRID) [PMID 26496610]; HSD3B2 (IntAct/BioGRID) [PMID 28514442]; HSPA8 (BioGRID) [PMID 32687490, 33961781]; IFI16 (IntAct/BioGRID) [PMID 25665578, 25693804]; ILF3 (BioGRID) [PMID 29395067]; JUN (IntAct) [PMID 25609649]; KIF14 (BioGRID) [PMID 31586073]; KIF20A (BioGRID) [PMID 31586073].
WDR36 interacts with KIF23 (BioGRID) [PMID 31586073]; KLHL20 (BioGRID) [PMID 33961781]; KRR1 (BioGRID) [PMID 26344197]; MAGEB2 (BioGRID) [PMID 33961781]; MCM5 (BioGRID) [PMID 25963833]; MECP2 (IntAct/BioGRID) [PMID 28514442, 33961781]; MEN1 (BioGRID) [PMID 35850772]; MKI67 (IntAct/BioGRID) [PMID 26949251]; MKRN2 (BioGRID) [PMID 32460013]; MMS19 (BioGRID) [PMID 22678362]; MNDA (IntAct/BioGRID) [PMID 25665578]; MPHOSPH10 (BioGRID) [PMID 26344197]; MPHOSPH6 (BioGRID) [PMID 33961781]; MYC (BioGRID) [PMID 29467282, 30415952, 36424410]; NAA40 (BioGRID) [PMID 33916271]; NIFK (BioGRID) [PMID 26344197, 34079125]; NLE1 (BioGRID) [PMID 37689310]; NOB1 (BioGRID) [PMID 26344197]; NOC2L (BioGRID) [PMID 26344197]; NOL10 (BioGRID) [PMID 26344197]; NOLC1 (BioGRID) [PMID 26344197]; NOP2 (BioGRID) [PMID 33961781]; NOP56 (IntAct/BioGRID) [PMID 26344197, 26496610, 34079125]; NOP58 (BioGRID) [PMID 26344197]; NPM1 (BioGRID) [PMID 33961781].
WDR36 interacts with NPM3 (BioGRID) [PMID 33961781]; NR2C2 (BioGRID) [PMID 30463901]; NTRK1 (BioGRID) [PMID 25921289]; NUDC (IntAct) [PMID 25036637]; NUP43 (BioGRID) [PMID 37689310]; NUP50 (BioGRID) [PMID 34079125]; NUPR1 (BioGRID) [PMID 32780723]; NXF1 (BioGRID) [PMID 29395067]; OASL (IntAct/BioGRID) [PMID 30833792]; OBSL1 (BioGRID) [PMID 24711643, 31343991]; PARP1 (BioGRID) [PMID 34079125, 35013556]; PLCB2 (BioGRID) [PMID 21940795]; PLEKHA4 (BioGRID) [PMID 31091453]; PLEKHG7 (BioGRID) [PMID 33961781]; POLR1B (BioGRID) [PMID 26344197]; POLR1C (BioGRID) [PMID 26344197]; POLR1E (BioGRID) [PMID 34079125]; POLR1G (BioGRID) [PMID 34079125]; PRC1 (BioGRID) [PMID 31586073]; PRKN (BioGRID) [PMID 35509820]; PTGES3 (BioGRID) [PMID 33961781]; PUM3 (BioGRID) [PMID 26344197]; PWP2 (BioGRID) [PMID 22939629, 26344197, 33961781]; RAF1 (BioGRID) [PMID 36244648]; RARA (BioGRID) [PMID 33961781].
WDR36 interacts with RBM4 (IntAct/BioGRID) [PMID 28514442, 33961781]; RBM4B (BioGRID) [PMID 33961781]; RC3H1 (BioGRID) [PMID 30209976]; RC3H2 (BioGRID) [PMID 30209976]; RHOBTB1 (BioGRID) [PMID 31871319]; RNF2 (BioGRID) [PMID 24457600]; RNF4 (BioGRID) [PMID 29180619]; RP2 (BioGRID) [PMID 33961781]; RPL13A (BioGRID) [PMID 33961781]; RPL18A (IntAct/BioGRID) [PMID 28514442, 33961781]; RPL26L1 (BioGRID) [PMID 33961781]; RPL27A (BioGRID) [PMID 33961781]; RPL31 (BioGRID) [PMID 34079125]; RPL35A (BioGRID) [PMID 33961781]; RPL4 (BioGRID) [PMID 33961781]; RPS24 (BioGRID) [PMID 34079125]; RPS5 (BioGRID) [PMID 26344197]; RPS6 (IntAct/BioGRID) [PMID 29568061, 34079125]; RRP1B (IntAct) [PMID 20926688]; RRP8 (BioGRID) [PMID 33961781]; RRP9 (BioGRID) [PMID 22939629]; SH3GLB1 (IntAct) [PMID 20562859]; SIRT6 (BioGRID) [PMID 34244565]; SIRT7 (BioGRID) [PMID 22586326]; SMURF1 (BioGRID) [PMID 34662580].
WDR36 interacts with SNRNP40 (BioGRID) [PMID 37689310]; SOX2 (BioGRID) [PMID 34732716]; SRPK3 (BioGRID) [PMID 33961781]; SRSF6 (BioGRID) [PMID 33961781]; STAU1 (BioGRID) [PMID 29395067, 30948266]; SUCLG1 (BioGRID) [PMID 34133714]; SURF6 (BioGRID) [PMID 33961781]; SUZ12 (BioGRID) [PMID 27634302]; TBL1Y (IntAct/BioGRID) [PMID 28514442, 33961781]; TBL3 (BioGRID) [PMID 26344197, 33961781]; TBXA2R (BioGRID) [PMID 21940795]; TECTB (BioGRID) [PMID 33961781]; THOC7 (BioGRID) [PMID 22939629]; TIPARP (BioGRID) [PMID 35439318]; TOMM70 (IntAct) [PMID 36217030]; TOP3B (BioGRID) [PMID 34709727]; TP53 (BioGRID) [PMID 32807901]; TRIM67 (BioGRID) [PMID 36215168]; UBN1 (BioGRID) [PMID 22939629]; USP36 (IntAct/BioGRID) [PMID 19615732]; UTP15 (BioGRID) [PMID 26344197]; UTP4 (BioGRID) [PMID 34079125]; UTP6 (BioGRID) [PMID 22434888]; VCAM1 (IntAct) [PMID 22623428]; WDR3 (BioGRID) [PMID 26344197, 33961781].
WDR36 interacts with WDR5 (BioGRID) [PMID 33022573]; XRCC6 (BioGRID) [PMID 30585729]; YES1 (BioGRID) [PMID 33961781]; ZC3H18 (BioGRID) [PMID 29298432]; ZNF330 (BioGRID) [PMID 34079125]; ZNF467 (BioGRID) [PMID 33961781]; ZNF48 (BioGRID) [PMID 33961781]; ZNF71 (IntAct/BioGRID) [PMID 28514442, 33961781].
WDR36 is in a complex with PWP2 (IntAct) [PMID 14681455, 34516797, 35441050]; TBL3 (IntAct) [PMID 14681455, 34516797, 35441050]; UTP18 (IntAct) [PMID 14681455, 34516797, 35441050]; UTP6 (IntAct) [PMID 14681455, 34516797, 35441050]; WDR3 (IntAct) [PMID 14681455, 34516797, 35441050].